B cell, Ectocervix
Homo sapiens, CellMarker 2.0

Cell Ontology: CL:0000236
Papers: Distinct populations of antigen-specific tissue-resident CD8+ T cells in human cervix mucosa. JCI insight 2021 (PMID 34156975)
Tissue: Ectocervix
Condition: normal

Marker genes (1):
- CD79A (CD79a molecule): experiment (PMID 34156975)
